Supranuclear gaze palsy
Homo sapiens, Human Phenotype Ontology gene annotations

A supranuclear gaze palsy is an inability to look in a particular direction as a result of cerebral impairment. There is a loss of the voluntary aspect of eye movements, but, as the brainstem is still intact, all the reflex conjugate eye movements are normal.

Identifier: HP:0000605
Synonyms: Supranuclear gaze paralysis
Parent terms: is a Abnormal conjugate eye movement
Child terms with annotated genes: Vertical supranuclear gaze palsy (33); Horizontal supranuclear gaze palsy (5)

Genes with this phenotype in their diseases (33):
- GNE (glucosamine (UDP-N-acetyl)-2-epimerase/N-acetylmannosamine kinase): Juvenile amyotrophic lateral sclerosis (ORPHA:300605, occasional)
- CHCHD10 (coiled-coil-helix-coiled-coil-helix domain containing 10): Frontotemporal dementia with motor neuron disease (ORPHA:275872, occasional)
- UBQLN2 (ubiquilin 2): Juvenile amyotrophic lateral sclerosis (ORPHA:300605, occasional)
- HLA-DQB1 (major histocompatibility complex, class II, DQ beta 1): inherited Creutzfeldt-Jakob disease (OMIM:123400)
- TANGO2 (transport and golgi organization 2 homolog): Recurrent metabolic encephalomyopathic crises-rhabdomyolysis-cardiac arrhythmia-intellectual disability syndrome (ORPHA:480864, occasional)
- SIGMAR1 (sigma receptor chaperone 1): Juvenile amyotrophic lateral sclerosis (ORPHA:300605, occasional)
- PSAP (prosaposin): Gaucher disease due to saposin C deficiency (OMIM:610539, 1/1)
- TRMT2B (tRNA methyltransferase 2B): Juvenile amyotrophic lateral sclerosis (ORPHA:300605, occasional)
- SPTLC1 (serine palmitoyltransferase long chain base subunit 1): Juvenile amyotrophic lateral sclerosis (ORPHA:300605, occasional)
- VCP (valosin containing protein): Frontotemporal dementia with motor neuron disease (ORPHA:275872, occasional)
- FA2H (fatty acid 2-hydroxylase): Fatty acid hydroxylase-associated neurodegeneration (ORPHA:329308, frequent)
- PRNP (prion protein (Kanno blood group)): Inherited Creutzfeldt-Jakob disease (ORPHA:282166, frequent); inherited Creutzfeldt-Jakob disease (OMIM:123400)
- TARDBP (TAR DNA binding protein): Frontotemporal dementia with motor neuron disease (ORPHA:275872, occasional); Juvenile amyotrophic lateral sclerosis (ORPHA:300605, occasional)
- ATP13A2 (ATPase cation transporting 13A2): Kufor-Rakeb syndrome (OMIM:606693, 5/6); Autosomal recessive spastic paraplegia type 78 (ORPHA:513436, frequent); Juvenile amyotrophic lateral sclerosis (ORPHA:300605, occasional); 2 more
- C9orf72 (C9orf72-SMCR8 complex subunit): frontotemporal dementia and/or amyotrophic lateral sclerosis 1 (OMIM:105550, occasional)
- SYNJ1 (synaptojanin 1): early-onset Parkinson disease 20 (OMIM:615530, 1/2)
- POLR1A (RNA polymerase I subunit A): leukodystrophy, hypomyelinating, 27 (OMIM:620675, 2/4)
- TBK1 (TANK binding kinase 1): Frontotemporal dementia with motor neuron disease (ORPHA:275872, occasional)
- ADD3 (adducin 3): cerebral palsy, spastic quadriplegic, 3 (OMIM:617008)
- SPG11 (SPG11 vesicle trafficking associated, spatacsin): Juvenile amyotrophic lateral sclerosis (ORPHA:300605, occasional)
- SPG7 (SPG7 matrix AAA peptidase subunit, paraplegin): Spastic paraplegia type 7 (ORPHA:99013, frequent); hereditary spastic paraplegia 7 (OMIM:607259, 3/3)
- SQSTM1 (sequestosome 1): Frontotemporal dementia with motor neuron disease (ORPHA:275872, occasional)
- VAMP1 (vesicle associated membrane protein 1): spastic ataxia 1 (OMIM:108600); Autosomal dominant spastic ataxia type 1 (ORPHA:251282, very frequent)
- SYNE1 (spectrin repeat containing nuclear envelope protein 1): Juvenile amyotrophic lateral sclerosis (ORPHA:300605, occasional)
- MAPT (microtubule associated protein tau): supranuclear palsy, progressive, 1 (OMIM:601104); Classic progressive supranuclear palsy syndrome (ORPHA:240071, frequent)
- SPTLC2 (serine palmitoyltransferase long chain base subunit 2): Juvenile amyotrophic lateral sclerosis (ORPHA:300605, occasional)
- ALS2 (alsin Rho guanine nucleotide exchange factor ALS2): Juvenile amyotrophic lateral sclerosis (ORPHA:300605, occasional)
- ERLIN1 (ER lipid raft associated 1): Juvenile amyotrophic lateral sclerosis (ORPHA:300605, occasional)
- FUS (FUS DNA/RNA binding protein): Frontotemporal dementia with motor neuron disease (ORPHA:275872, occasional); Juvenile amyotrophic lateral sclerosis (ORPHA:300605, occasional)
- SORD (sorbitol dehydrogenase): Juvenile amyotrophic lateral sclerosis (ORPHA:300605, occasional)
- ELOVL4 (ELOVL fatty acid elongase 4): spinocerebellar ataxia type 34 (OMIM:133190)
- GBA1 (glucosylceramidase beta 1): Gaucher disease-ophthalmoplegia-cardiovascular calcification syndrome (ORPHA:2072, very rare); Gaucher disease type 2 (ORPHA:77260, frequent)
- PLA2G6 (phospholipase A2 group VI): PLA2G6-related neurodegeneration, adult-onset (ORPHA:199351, occasional)

Genes in whose patients this phenotype was looked for and not seen (1):
- UBAP1 (ubiquitin associated protein 1): spastic paraplegia 80, autosomal dominant (OMIM:618418, 0/30)

Further genes annotated to more specific terms (32):
AASS, ACBD6, AGTPBP1, ALDH4A1, ATXN1, CCDC88C, DCC, DCTN1, DLAT, EEFSEC, EIF2AK2, FTL, HOXA1, KCNC3, MTFMT, MUSK, NAXE, NEK9, NKX6-2, NOP56, NPC1, NPC2, PIGT, PLP1, POLG,
POLR3A, POLR3B, RAB3A, ROBO3, SLC9A6, TWNK, VPS13A
